# fructose-2,6-bisphosphate 2-phosphatase activity

Organism: Aspergillus nidulans FGSC A4
Source: Gene Ontology annotations
Aspect: molecular function
Evidence codes: IBA biological aspect of ancestor; IEA electronic annotation

Catalysis of the reaction: D-fructose 2,6-bisphosphate + H2O = D-fructose-6-phosphate + phosphate.

Genes annotated directly (2):
- ANIA_10844 (bifunctional nucleoside/nucleotide kinase/histidine phosphatase family protein): enables, IBA; IEA
- ANIA_10824 (bifunctional fructose-2,6-bisphosphate 2-phosphatase/6-phosphofructo-2-kinase): enables, IBA

Identifier: GO:0004331
Parent terms: is a sugar-phosphatase activity
